20686847-Table3
Homo sapiens, Harmonizome dataset GeneSigDB Published Gene Signatures

Study: PMID:20686847
Link: http://genesigdb.org/genesigdb/signaturedetail.jsp?signatureId=20686847-Table3
Set type: PubMedID
Association: gene-PubMedID associations by PubMedID of publication reporting gene signature
Measurement: association by data aggregation

Genes (16):
- APOD (apolipoprotein D)
- CKB (creatine kinase B)
- CYFIP2 (cytoplasmic FMR1 interacting protein 2)
- DMBT1 (deleted in malignant brain tumors 1)
- FABP4 (fatty acid binding protein 4)
- GPX3 (glutathione peroxidase 3)
- IGF2 (insulin like growth factor 2)
- IL32 (interleukin 32)
- P3H2 (prolyl 3-hydroxylase 2)
- PABPC4 (poly(A) binding protein cytoplasmic 4)
- PLPP3 (phospholipid phosphatase 3)
- PPP1R3C (protein phosphatase 1 regulatory subunit 3C)
- PPP2R3A (protein phosphatase 2 regulatory subunit B''alpha)
- SORBS2 (sorbin and SH3 domain containing 2)
- TSC22D3 (TSC22 domain family member 3)
- TXNIP (thioredoxin interacting protein)
